Rett syndrome
Homo sapiens, Rat Genome Database disease ontology annotations

A pervasive developmental disease that is characterized by normal early growth and development followed by a slowing of development, loss of purposeful use of the hands, distinctive hand movements, slowed brain and head growth, problems with walking, seizures, and intellectual disability.

Identifier: DOID:1206
Synonyms: autism, dementia, ataxia, and loss of purposeful hand use; autism, dementia, ataxia, loss of purposeful hand use syndrome; cerebroatrophic hyperammonemia; cerebroatrophic hyperammonemias; Rett's disorder; Rett's syndrome
Parent terms: is a pervasive developmental disorder; is a syndrome; is a X-Linked Intellectual Developmental Disorders
Child terms with annotated genes: congenital variant of Rett syndrome (4); developmental and epileptic encephalopathy 2 (4); Rett Syndrome, Atypical (3); Rett Syndrome, Zappella Variant (1)
Evidence codes: EXP inferred from experiment; IAGP association of genotype and phenotype; IEP expression pattern; ISO sequence orthology; ISS sequence or structural similarity

Genes annotated directly (11):
- CDKL5 (cyclin dependent kinase like 5): EXP from CTD PMID:19241098; IAGP from ClinVar PMID:18414213; IAGP from ClinVar PMID:22872100; 2 more
- MECP2 (methyl-CpG binding protein 2): EXP from CTD PMID:14593183; IAGP from ClinVar; IAGP from OMIM; 88 more
- MAP2 (microtubule associated protein 2): IAGP from ClinVar PMID:25741868
- PTPN1 (protein tyrosine phosphatase non-receptor type 1): EXP from CTD PMID:26214522
- ADIPOQ (adiponectin, C1Q and collagen domain containing): IEP PMID:18710461
- FOXG1 (forkhead box G1): IAGP from ClinVar PMID:18414213; IAGP from ClinVar PMID:22739344; IAGP from ClinVar PMID:25741868; 2 more
- GABBR2 (gamma-aminobutyric acid type B receptor subunit 2): IAGP from ClinVar PMID:25741868
- KCNJ10 (potassium inwardly rectifying channel subfamily J member 10): ISO PMID:21307341
- SETDB1 (SET domain bifurcated histone lysine methyltransferase 1): severity, ISO PMID:20869373
- MIR199A2 (microRNA 199a-2): ISS from MouseDO
- EGR2 (early growth response 2): EXP from CTD PMID:19000991

Further genes annotated to more specific terms (3):
- ATP6V1A (ATPase H+ transporting V1 subunit A)
- SMC1A (structural maintenance of chromosomes 1A)
- SNAP25 (synaptosome associated protein 25)
